# Delayed distal femoral epiphyseal ossification

Organism: Homo sapiens
Source: Human Phenotype Ontology gene annotations

Developmental delay of ossification of the distal epiphysis of the femur.

Genes with this phenotype in their diseases (1):
- COL2A1 (collagen type II alpha 1 chain): achondrogenesis type II (OMIM:200610)

Identifier: HP:6000866
Parent terms: is a Abnormality of the distal femoral epiphysis
